TKFC (Homo sapiens): relations recorded in curated interaction databases

TKFC interacts with ACAT2 (BioGRID) [PMID 22939629]; AGL (BioGRID) [PMID 22939629]; AKAP13 (BioGRID) [PMID 33961781]; ALDH6A1 (BioGRID) [PMID 35831314]; ALDH7A1 (BioGRID) [PMID 35831314]; ANXA1 (BioGRID) [PMID 35831314]; AR (BioGRID) [PMID 32814769]; ARL8A (BioGRID) [PMID 33961781]; ASS1 (BioGRID) [PMID 35831314]; BLMH (BioGRID) [PMID 33961781]; C3orf18 (BioGRID) [PMID 33961781]; CA2 (BioGRID) [PMID 35831314]; CENPM (BioGRID) [PMID 33961781]; CHAC2 (BioGRID) [PMID 33961781]; COL10A1 (BioGRID) [PMID 33961781]; COMTD1 (BioGRID) [PMID 33961781]; CRYZ (BioGRID) [PMID 35831314]; DACT2 (BioGRID) [PMID 33961781]; DACT3 (BioGRID) [PMID 33961781]; DEFA1 (IntAct/BioGRID) [PMID 28514442, 33961781]; DEFA1B (IntAct/BioGRID) [PMID 28514442, 33961781]; DNAJB1 (BioGRID) [PMID 33961781]; DNAJB6 (BioGRID) [PMID 33961781]; ENO3 (BioGRID) [PMID 22939629]; FERMT2 (BioGRID) [PMID 22863883].
TKFC interacts with FLAD1 (BioGRID) [PMID 22939629]; FTO (BioGRID) [PMID 22863883]; FXYD3 (BioGRID) [PMID 33961781]; GBE1 (BioGRID) [PMID 22939629]; GBP1 (BioGRID) [PMID 22863883]; GINS2 (BioGRID) [PMID 33961781]; GOLGA2 (BioGRID) [PMID 33961781]; GYPA (BioGRID) [PMID 33961781]; H2AP (BioGRID) [PMID 33961781]; HDAC2 (BioGRID) [PMID 30737378]; IFIH1 (IntAct/DIP) [PMID 17600090]; IFT20 (BioGRID) [PMID 33961781]; IKBKE (DIP) [PMID 17600090]; IQCF1 (IntAct/BioGRID) [PMID 28514442]; ISG15 (BioGRID) [PMID 35831314]; KLHL17 (BioGRID) [PMID 33961781]; LMNA (BioGRID) [PMID 32344865]; MAVS (DIP) [PMID 17600090]; METAP2 (BioGRID) [PMID 22863883]; MOV10 (BioGRID) [PMID 22658674]; MPI (BioGRID) [PMID 33961781]; MYG1 (BioGRID) [PMID 22939629]; MYLK4 (BioGRID) [PMID 33961781]; NANS (BioGRID) [PMID 22863883]; NHERF1 (BioGRID) [PMID 22863883].
TKFC interacts with NHLRC2 (BioGRID) [PMID 22863883]; NIT2 (BioGRID) [PMID 35831314]; NME3 (BioGRID) [PMID 33961781]; NPEPPS (BioGRID) [PMID 22863883]; NQO1 (BioGRID) [PMID 35831314]; NTNG1 (BioGRID) [PMID 33961781]; NUP35 (BioGRID) [PMID 32344865]; OSGEP (BioGRID) [PMID 33961781]; PAQR3 (BioGRID) [PMID 33961781]; PARK7 (BioGRID) [PMID 35831314]; PDIA3 (BioGRID) [PMID 22863883]; PIR (BioGRID) [PMID 35831314]; PLEKHA4 (BioGRID) [PMID 31091453]; PRKN (BioGRID) [PMID 35256949]; PTGR1 (BioGRID) [PMID 35831314]; RAB11A (BioGRID) [PMID 35271311]; RAB2A (BioGRID) [PMID 35271311]; RAF1 (BioGRID) [PMID 36244648]; RDH12 (IntAct/BioGRID) [PMID 26186194, 28514442, 33961781]; RIGI (BioGRID) [PMID 32513696]; RP2 (IntAct/BioGRID) [PMID 26186194, 28514442, 33961781]; RPN2 (BioGRID) [PMID 36168628]; SDCBP (IntAct/BioGRID) [PMID 25416956]; SERBP1 (BioGRID) [PMID 33961781]; SERINC2 (BioGRID) [PMID 33961781].
TKFC interacts with SMS (BioGRID) [PMID 22863883]; SMYD5 (BioGRID) [PMID 33961781]; SNRNP27 (IntAct/BioGRID) [PMID 28514442]; SORD (BioGRID) [PMID 26344197]; STING1 (BioGRID) [PMID 33961781]; SYT6 (BioGRID) [PMID 33961781]; TEX101 (IntAct/BioGRID) [PMID 30097533]; THAP8 (BioGRID) [PMID 33961781]; TIMMDC1 (BioGRID) [PMID 33961781]; TOP3B (BioGRID) [PMID 35748872]; TRIM67 (BioGRID) [PMID 36215168]; WASHC3 (BioGRID) [PMID 33961781]; WDR5 (BioGRID) [PMID 33022573]; YWHAB (BioGRID) [PMID 22863883]; ZNRD2 (BioGRID) [PMID 33961781]; ZRANB1 (BioGRID) [PMID 35944360].